Organism: Homo sapiens
Source: ChEA3 tissue library, adipose
Content: genes co-expressed with the factor in samples of this tissue

Co-expressed genes (300):
BCL6B, CDH5, ESAM, MEOX1, AIF1L, ROBO4, DIPK2B, MMRN2, CYYR1, FLI1, LDB2, GIMAP8, CLEC14A, PDGFB, ERG, HSPA12B, MEOX2, EMCN, CD300LG, GPIHBP1, APLNR, MYCT1, CD34, PDE2A, ECSCR,
GPRC5B, EFNA1, SLC60A1, ARHGEF15, S1PR1, JAM2, CA4, PECAM1, GIMAP6, NDRG2, PCDH12, FGD5, ABLIM3, ADGRG1, A2M, KL, TIE1, PDE9A, SCN4B, SHE, PKP1, ANKRD29, TM4SF18, C1orf115, CCM2L,
POU6F1, ADGRF5, ARAP3, CD93, BTNL9, SH2D3C, MT-ND2, ICAM2, TNFSF10, SV2B, GIMAP1, ADCY4, APOL3, LMO2, EPAS1, PARM1, TSPAN18, AFDN, NEURL1B, MFNG, CBX7, MCF2L, SPARCL1, CPNE2, KDR,
NOTCH4, ADGRL4, SNN, TEK, TNN, C6orf141, ALDH2, WSCD1, ITPKB, PRKCH, PTPRN2, HLA-E, RAPGEF5, RHOJ, MT-CO1, TRARG1, ALS2CL, PLVAP, SCARF1, RAPGEF3, SUN1, RASSF10, ARHGEF7, FLT1, TDRD10,
MT-ND4, PALD1, TAL1, RAMP2, N4BP3, PPP1R13B, GIPC3, GJA4, MTUS1, MCAM, PKN3, NOSTRIN, MBD2, FOXO4, SYNPO, STAT5B, CAPN11, AQP1, ANO1, USHBP1, HHEX, GIMAP5, PCDH1, MAOB, N4BP2L1,
EFCAB14, ABLIM1, RGL2, MT-ATP6, CASP10, MYLIP, HEY1, CALM1, ECRG4, CCL14, ITM2A, MYO5C, HOXB3, PTPRB, PRPF3, COX4I2, MT-ND1, RBM17, AVPR2, RBP7, SPNS2, AQP7, SEPTIN4, PKP4, TCIM,
PMEPA1, GIMAP4, GNAL, DMTN, LPAR6, PRKD2, SLC29A1, RASIP1, PTPRM, MT-ND6, MAN2A2, GPR160, VIP, NIPSNAP3B, IL3RA, GNG11, LNX1, TINAGL1, SCNN1B, ITPRIPL1, PTPN18, PALMD, PIK3C2B, TNFRSF8, TSPAN15,
MGLL, CCDC88C, CCDC85A, PLIN1, ARHGAP27, MAGI1, SORBS1, MFSD6, EPHX2, RGS5, HSD17B13, INHBB, NRARP, KLF8, ADCY6, CD40, LHX6, PLCG1, GIMAP7, KLHL3, IKBKB, ENPEP, MT-ND5, CEP68, F8,
CTD-2224J9.8, DSG2, ASPNAT, MARK1, TNFRSF1B, TMEM132C, CBLN1, DOCK9, FAM107A, CTNND1, FUT1, RASL12, CBFA2T3, CRY2, SCN4A, SHROOM4, TNIP1, ANXA3, EPB41L1, RAMP3, CTNNBIP1, DOC2B, MT-CYB, EZH1, TPO,
ENTREP1, CARD8, KCNIP2, RALGDS, MLLT6, TMEM273, REM1, CAT, FAM124B, TSPAN12, MAPT, KIAA1217, LDLRAD2, TRIB2, AFAP1L1, TMEM37, HSPB6, MYOM1, EBF3, TMEM150C, FBXW4, DAB2IP, EFNB2, CLEC1A, WNT11,
POPDC2, DAPK2, UPF3A, ETS1, PRKCD, IRX6, AFAP1L2, CLIC2, KANK3, GSE1, MYRIP, JUP, ZNF251, PLAAT3, RBPMS, LAMA3, CIDEB, AMY2B, PYGL, NEK3, PARP6, GDF10, GYG2, TNFSF12, CRYAB,
EIF4E3, MYZAP, ALDH5A1, SNX1, GPC3, NLRP1, GDPD5, MAP4K2, PGM5, CTB-167G5.7, ANGPTL2, GBP4, RBM6, MT-CO3, ENPP4, RIPK3, NSMCE4A, ZNF366, VIPR1, KLF11, NEIL1, HECTD3, SCUBE2, TDRP, GUCY1B1

Transcription factor: SOX7 (SRY-box transcription factor 7)
